Organism: Homo sapiens
Source: ChEA3, GTEx co-expression library
Content: the 300 genes whose expression follows the factor's most closely across GTEx samples

Co-expressed genes (300):
TCF12, ZZZ3, IL6ST, ZNF260, FKTN, SBF2, TRIM44, ZNHIT6, SRGAP1, UFM1, TAOK1, FRS2, KLHL9, RIMOC1, TMX3, NF1, SEPTIN2, VGLL3, ZNF146, APBB2, DPY19L4, UGDH-AS1, ANKIB1, KIRREL1, DSEL,
BAZ1B, SLC24A1, PCDH18, CYP7B1, ZNF644, XPOT, SEPTIN11, GOPC, LPAR1, TNPO1, LRRC58, ENPP2, ICE2, ABL2, ZNF501, ZNF397, ESF1, CDC14B, NSRP1, EIF2AK4, XPC, DOCK1, PTAR1, ATG12, DOCK7,
MDM2, ZSCAN23, ZNF664, CEP290, MON2, DYNC1LI2, TRAM2, ZNF354C, RNF167, DIRC1, ZNF24, ARHGAP12, FGD5-AS1, FGF2, LINC03124, LRP1, POGK, MAP4K5, GXYLT1, CHD9, NUCKS1, PCDHGA11, RHOBTB3, CCAR1, SH3PXD2A,
TAF1, ANGEL2, SLC44A1, OR7E12P, HTR7P1, NFYC, RCN1, FBN1, ULBP1, ATP6V0D1, MAP4K4, ZNF326, LINC00601, PRRG1, TBC1D5, WDR11, BBS10, CSF1, REV3L, SMURF2, INSYN2B, PCNX4, GMFB, PEAK1, ZNF37A,
NAV3, ADAM10, TRAM1, SNAI2, ATG4D, LCA5, CSNK1G3, SOCS4, TCEA1, ZNF221, LINC01787, LINC00630, SPRED2, PHAX, DSE, COL6A3, EDA2R, ERBIN, ITPRIPL2, ZMAT3, FMNL2, LAMA4, TRIM56, DYNC2H1, PTPN11,
SCARB2, CITED2, GAS6-DT, FAT1, ZNF470, SPIN2A, RECK, IFIT5, ZC3HAV1L, CDC50A, ZNF608, PCDHGA12, LAMC1, TSLIG2, ADAMTS6, ZEB2, THOC2, RPS6KA2, PIK3C2A, ANKRD28, LMCD1-AS1, PCDHGB4, C6orf120, GPX8, SLC35B3,
NAPA, PLOD3, PDCL, ARL13B, TRAM2-AS1, LINC00449, GPR176, TUBA4A, LNCTAM34A, KIDINS220, NCBP2, ANKRD17, ZMYM4, TIMM17B, IDH3G, ZNF708, ZFP90, IL1RAPL2, MME, PCDHGA10, LAMB1, COL5A2, MTX3, LUADT1, OR1Q1,
PCOLCE, SEC62, POLK, NUFIP2, LINC01117, SEC22C, CD109, CEP170, RPUSD3, U2SURP, SMAD5, IMPACT, SNX6, MIGA1, TMEM267, FUT8, OLFML3, ADGRA2, LINC01960, PAPPA, KNOP1, SPRED1, MIR4527HG, FAP, BRIX1,
WWC2, PHLDB1, MOSMO, PALM2AKAP2, HYCC1, FRMD6, TRAK2, WASHC4, CPLANE1, FSTL1, ZFR, ZNF286A, NEMF, FER, MIB1, TBC1D25, BICC1, GPR107, ZBTB1, UBL7, VASN, ZCCHC24, LINC01111, TET1, FKBP14,
PCNP, LINC01031, FAM218A, AMOTL2, RAB1B, RO60, ADAMTS12, ZNF32-AS2, KLHL5, ADAMTS2, MAML2, MMP14, SPART, ZNF268, ZKSCAN8, EEFSEC, NUDCD2, KIF5B, DHFR2, LINC01204, TAS2R5, WDR75, TAS2R31, ZNF84, PRKD1,
ZNF22, ATP2C1, PXDN, BDNF-AS, LINC02104, EVC, STK40, PIGM, SELENON, MED1, EPB41L2, TSG101, DFFA, FUBP3, TMEM128, TMEM119, QSER1, SPAG9, SLC35B2, GABPA, SHC1, ZNF322, ALDH1L2, MRPS31P5, RNF126,
ANP32B, NID2, AZI2, SET, ZNF225, PRRC2C, LINC00619, UTP25, GCC2, GPS2, TWIST1, ULBP3, PPIG, ADD3, LINC01861, ZFP14, CRK, IGF2BP2, ASPA, TNS3, ZNF234, SLC35A5, SSNA1, REEP3, TMEM184C

Transcription factor: ZNF621 (zinc finger protein 621)
